Organism: Homo sapiens
Source: Harmonizome dataset GeneRIF Biological Term Annotations
Set type: biological term
Association: gene-biological term associations from literature-supported statements describing functions of genes
Measurement: association by literature curation

Genes (32):
A2M APP BAX CASP8 CCNE1 CNR1 CNR2 COL18A1 CRP CTSD ESR1 GSTM1 GSTT1 HSPB8 LAMA1 LOC646506 LRRC15 LTBP1 MAP2K1 MAPT MIR424 NDRG2 SEMG1 SERPINE1 SLC30A1
SLC40A1 SYPL2 TGM1 TGM2 TTR WRN XDH

Gene list: senile
